Organism: Rattus norvegicus
Source: Gene Ontology annotations
Aspect: molecular function
Evidence codes: IDA direct assay; IEA electronic annotation

Genes annotated directly (4):
- Aacs (acetoacetyl-CoA synthetase): enables, IDA PMID:6539623
- Acsm2 (acyl-CoA synthetase medium-chain family member 2): enables, IEA
- Acsm3 (acyl-CoA synthetase medium-chain family member 3): enables, IEA
- Acss3 (acyl-CoA synthetase short-chain family member 3): enables, IEA

Further genes annotated to more specific terms (2):
Acss2, Acss1

GO term: short-chain fatty acid-CoA ligase activity
Catalysis of the reaction: a short-chain fatty acid + ATP + CoA = a short-chain fatty acyl-CoA + AMP + diphosphate. A short-chain fatty acid has an aliphatic tail containing fewer than 6 carbons.
Identifier: GO:0031955
Synonyms: short-chain fatty-acid-CoA ligase activity; short-chain-fatty-acid-CoA ligase activity
Parent terms: is a fatty acid-CoA ligase activity
Child terms with annotated genes: 2-methylbutanoate-CoA ligase activity (1); propionate-CoA ligase activity (4)
